Organism: Escherichia coli K-12
Source: Gene Ontology annotations
Aspect: molecular function
Evidence codes: EXP inferred from experiment; IBA biological aspect of ancestor; IDA direct assay; IEA electronic annotation

Genes annotated directly (1):
- uidA: enables, EXP PMID:21051639; EXP PMID:23690068; EXP PMID:26364932; IDA PMID:3105604; 3 more

GO term: beta-glucuronidase activity
Catalysis of the reaction: a beta-D-glucuronoside + H2O = an alcohol + D-glucuronate.
Identifier: GO:0004566
Parent terms: is a glucuronidase activity
